Organism: Drosophila melanogaster
Source: Alliance of Genome Resources disease annotations
Evidence codes: IEA electronic annotation

Associated genes (1):
- Rep (Rab escort protein): implicated via orthology, IEA based on CHM (Hsa), Chm (Mmu), chm (Dre)

Disease: Choroideremia
An X chromosome-linked abnormality characterized by atrophy of the choroid and degeneration of the retinal pigment epithelium causing night blindness.
Identifier: DOID:9821
Synonyms: CHM; choroideremias; progressive choroidal atrophy; progressive tapetochoroidal dystrophies; progressive tapetochoroidal dystrophy; TCD
Parent terms: is a X-linked monogenic disease; is a choroid disease; is a retinal degeneration; is a Hereditary Eye Diseases
